Disease: nemaline myopathy 5C
Species: Xenopus laevis
Database: Alliance of Genome Resources disease annotations
Description: A nemaline myopathy that has material basis in autosomal dominant inheritance of a homozygous or compound heterozygous mutation in the TNNT1 gene on chromosome 19q13.
Identifier: DOID:0081375
Synonyms: NEM5C; NEMALINE MYOPATHY 5C, AUTOSOMAL DOMINANT
Parent terms: is a autosomal dominant disease; is a nemaline myopathy 5
Evidence codes: IEA electronic annotation

Associated genes (2):
- tnnt1.L (troponin T1, slow skeletal type L homeolog): implicated via orthology, IEA based on TNNT1 (Hsa)
- tnnt1.S (troponin T1, slow skeletal type S homeolog): implicated via orthology, IEA based on TNNT1 (Hsa)
